Organism: Rattus norvegicus
Source: miEAA, miRWalk GO mature

microRNAs (5):
- rno-miR-15b-5p
- rno-miR-16-5p
- rno-miR-195-5p
- rno-miR-214-3p
- rno-miR-322-5p

microRNA set: GO0051297 centrosome organization
